Organism: Homo sapiens
Source: Harmonizome dataset GO Molecular Function Annotations 2023
Set type: molecular function
Association: gene-molecular function associations from curated gene annotations
Measurement: association by literature curation

Genes (38):
- MUSK (muscle associated receptor tyrosine kinase)
- ACVR1 (activin A receptor type 1)
- TIE1 (tyrosine kinase with immunoglobulin like and EGF like domains 1)
- RYK (receptor like tyrosine kinase)
- RET (ret proto-oncogene)
- FLT4 (fms related receptor tyrosine kinase 4)
- AXL (AXL receptor tyrosine kinase)
- KDR (kinase insert domain receptor)
- NTRK3 (neurotrophic receptor tyrosine kinase 3)
- ROS1 (ROS proto-oncogene 1, receptor tyrosine kinase)
- ERBB2 (erb-b2 receptor tyrosine kinase 2)
- NTRK1 (neurotrophic receptor tyrosine kinase 1)
- BMPR1A (bone morphogenetic protein receptor type 1A)
- TYRO3 (TYRO3 protein tyrosine kinase)
- MST1R (macrophage stimulating 1 receptor)
- ALK (ALK receptor tyrosine kinase)
- LTK (leukocyte receptor tyrosine kinase)
- EPHA2 (EPH receptor A2)
- INSRR (insulin receptor related receptor)
- MERTK (MER proto-oncogene, tyrosine kinase)
- ROR2 (ROR family WNT receptor 2)
- ACVR1B (activin A receptor type 1B)
- TGFBR2 (transforming growth factor beta receptor 2)
- PDGFRA (platelet derived growth factor receptor alpha)
- ROR1 (ROR family WNT receptor 1)
- FLT3 (fms related receptor tyrosine kinase 3)
- ACVRL1 (activin A receptor like type 1)
- EPHA1 (EPH receptor A1)
- ACVR2A (activin A receptor type 2A)
- KIT (KIT proto-oncogene, receptor tyrosine kinase)
- BMPR1B (bone morphogenetic protein receptor type 1B)
- FLT1 (fms related receptor tyrosine kinase 1)
- EGFR (epidermal growth factor receptor)
- EPHB4 (EPH receptor B4)
- ERBB4 (erb-b2 receptor tyrosine kinase 4)
- DDR1 (discoidin domain receptor tyrosine kinase 1)
- DDR2 (discoidin domain receptor tyrosine kinase 2)
- TEK (TEK receptor tyrosine kinase)

Set: transmembrane receptor protein kinase activity
Combining with a signal and transmitting the signal from one side of the membrane to the other to initiate a change in cell activity by catalysis of the reaction: a protein + ATP = a phosphoprotein + ADP. (Gene Ontology, GO_0019199)
Link: http://amigo.geneontology.org/amigo/term/GO:0019199
